RFX5 (regulatory factor X5) (part 1 of 3)
Homo sapiens, TFLink, small- and large-scale evidence

Targets (9470):
PRXL2C, MED12L, REPIN1, NQO2, TMEM128, TICAM2, LACC1, ADAM17, GNG3, TREM1, CCT5, FBXL18, CFAP36, PPP3CC, WDR81, MTIF3, OAZ1, LY6G6C, VPS52, TIGD3, ASPM, ROBO1, MSANTD3, PVRIG, SCN2A,
FCRL6, FBXO7, TGFA, NAPA, MCEE, CRMP1, NOVA1, SCG2, CCDC106, TFDP2, SIPA1L3, MIF, SEPTIN9, DALRD3, ERVK3-1, MUC1, CENPW, AFDN, ANKRD35, COMMD1, LENG8, NDUFAF1, TRMT11, C1orf52, SLC19A3,
ZNF235, LOXL3, SCO2, IKBKE, CHD8, CUL3, ATP8B3, RAD52, KHDC4, CCPG1, NCDN, HLA-DMB, POGLUT2, DIS3L2, ETNK1, RIBC1, CNNM4, RPF2, PRPS1, ALDH4A1, TBC1D10C, NKX2-1, PPP2R3B, TRAIP, FBRS,
TBC1D9, SKIC8, DBNL, TLCD2, MAGOHB, CASP10, CDK19, TIA1, ZNF277, ZNF697, NECAB3, MYL5, HSPA14, JARID2, BAHCC1, ZSCAN30, SERPINI1, TP53I3, UBAP2L, DZIP1L, MRPS2, AVPI1, BPHL, PER3, PARN,
TRIM25, XXYLT1, ITPR2, PTPDC1, NAT9, GSTZ1, ALG2, STAP2, ACTR5, LAX1, DOT1L, FEM1C, TMEM198, PTGER4, TFRC, RNF5, CCDC175, ASAH1, ENTR1, NID2, CLTB, CELF1, C8orf82, AJUBA, ZNF136,
PIP4K2C, LACTB2, METTL16, HMGN1, TRIM44, DDX46, LRRC24, BCAS3, MYG1, GGT7, ZNF791, SKI, TES, ACSF3, CUEDC1, CGB2, SP5, YARS2, NCALD, MBTPS2, ZNF431, ANAPC11, IFIT2, GLB1L, CALM2,
TRIM69, TMEM150B, PPRC1, EPHA10, WBP11, NKAIN4, H2AC14, SIX1, XTBD1, LGALS1, MARVELD2, TUT7, COL27A1, ZNF304, BTG2, TMEM147, REXO1, SRPX2, ABCF2, FAM47E, GADD45G, PIN4, RPL38, H2AC6, NME3,
ZNF3, DENND6A, PRELID1, ARGLU1, EPHB3, ANKS1A, DDX6, VPS39, HABP4, DDI2, C14orf119, EYS, RNGTT, CYB5R5, ATF2, LIAS, AP1G2, KRABD5, RPS16, AANAT, ATP6AP2, MTF2, ZNF195, STRIP2, KCNH1,
ADAM15, MAML2, TAF4B, ANAPC13, ENTPD1, DLG5, HES7, CDK5RAP1, GPHRA, USP6NL, NBEA, VIL1, METTL26, PANK2, SUSD2, NUP133, RPS21, TOMM22, PLD6, CCL25, SHROOM3, TAF11, GPRC5C, KRT8, RPL36,
ZNF417, ZNF547, ARHGAP24, ATP5F1D, BTF3L4, INCA1, HGH1, VCPIP1, CRACD, PSD, BABAM1, TMEM115, ZNF266, ZNF552, RAB40C, UNC5B, EIF2B2, ATAD3B, CD164, ANKRD53, PALB2, NEU1, IMMT, ACTL6A, FBXO36,
NEDD4L, CATIP, EDEM2, NXPH3, CCNJL, ZNF627, EIF2AK3, GTF2E2, ANKRD45, HSD17B7, NUP210, RUNX1, BAZ2B, TAF15, WDR48, NOL4, P4HTM, BTN2A2, NDC80, SPTSSA, EXT1, RBM28, NECTIN1, DUSP8, SLC35G6,
UBXN7, INTS12, ZSWIM4, ZNF844, RAB3C, TRIP10, MAFB, MAPK10, WDR4, CREG1, PNPLA4, LIX1, RGS12, NCAPD3, DNLZ, PHKG1, AMZ2, RAB1A, ANXA2, DCBLD2, LARP7, RASSF1, RNASEH2B, INTS4, RTL10,
RNF168, SLF2, KATNAL1, UGGT1, TCIM, WDR76, ZCWPW1, ALG14, PRC1, H1-4, ZC3H13, CFAP61, ZNF212, FMC1, MSMO1, AFF4, ACTMAP, TUBG1, NFKBIA, COX7B, SBF1, LMBRD2, ID2, RO60, DAG1,
HLA-DMA, MYH9, UBE2D2, G2E3, DPF3, CHP1, RFLNA, NSMF, EPC1, PLA2G4A, GNAI3, ZNF441, IFI27L1, PSAP, PHB2, NFKBIB, EXOSC1, SNRNP70, SLC1A5, YBX2, TRNP1, ARHGEF17, SLC38A10, ADAT2, CROCC2,
ZNF786, FNTB, SERTAD2, HTD2, MTMR9, ASB1, LCN15, PCDHGC3, HDAC3, DGLUCY, ZNF106, PBRM1, ZNF584, NFXL1, FKBP14, MTO1, CCDC149, YWHAE, ZNF267, ADRA2B, GTPBP3, ZNF623, CDC42BPB, MSH2, AHCYL2,
POLD3, PDK3, DERL3, ZNF202, FKBP2, UEVLD, ITGA6, VAMP1, RBM27, ERF, TAP2, TRAV13-2, CDK2AP1, TCEAL8, CAMSAP2, PHKA1, DMWD, FZD8, ADPRHL1, VEZF1, BICRA, TAB1, LAPTM4A, CARD8, POLR3C,
PURB, MTFR2, LMAN2, TLL2, TZMP1, AZI2, STXBP1, CFAP410, MECOM, SGK2, NUDT5, DNAH7, ELL2, MAFF, MRPS27, PSMB7, SAMD14, ZPR1, EIF4G2, RGS14, MLKL, BDNF, DVL2, URM1, NDUFB6,
SECISBP2L, RIC8A, TBC1D20, DMRTA2, SEPTIN10, DDX18, PEAK1, TCERG1, RECK, LAMP2, EIF2S3, RASA2, STAT1, CALU, MEMO1, SIN3B, TADA1, NRXN2, C5orf22, ARL5B, ZNF865, SUGCT, SLC9A6, SFXN3, ZNF20,
FUT8, EHD1, TTLL9, WDSUB1, ZNF567, FICD, SPAG7, BRD3OS, FXR2, PELI1, SLC35E4, DHRS2, INPP5E, PPP1CB, NUTF2, PLAG1, BAZ1A, SLC22A11, TSPYL2, SRPK1, SUV39H2, PDZD2, CHMP3, ANKMY1, PHF6,
BRPF1, DTNA, STK36, SOWAHC, TMEM79, CPSF3, MNAT1, FHAD1, MINDY2, TXNL4A, C4orf54, THUMPD3, NEDD8, ZNF407, SLC25A37, RRM1, TEX264, MACO1, TFF1, PPM1L, TXNDC16, OTOP2, HSPA4L, FAM174A, HRCT1,
BAD, LDLR, SNRNP48, PARL, ZNF621, RRP36, TRAPPC2B, RAB36, C2CD3, LRP4, GLS2, LYAR, UQCC3, ZNF574, PLEK2, PFKM, INO80B-WBP1, IMPACT, DDX55, PLSCR3, TTC39A, SMAD7, ATG4C, YWHAZ, SCNM1,
MRPS16, BSDC1, RPS11, TOR1AIP2, MXD1, MBTD1, CHAMP1, HDX, MRPL41, SPHK2, PLCXD2, TTLL13, GJB3, PPP2R3C, LGALS3, SLC22A5, MRPS21, NFX1, SS18L2, TNRC18, PARP11, NUP37, RPL29, FOXO6, SPATS2,
TGIF2-RAB5IF, ACOX3, PMEL, RETREG1, PYROXD2, C2orf68, REXO4, STT3B, POLDIP2, WDR25, NFIL3, ANKRD28, CLIP1, MYO1G, COPS3, ATP11A, PURA, TMEM234, ATP1A1, RWDD2A, TIMCC, CPSF6, INSIG2, ABCD4, RTL6,
PHYH, LRRCC1, NMRAL1, ARL2-SNX15, FANCD2, KYAT1, SLC4A7, ETV5, GSE1, ZNF225, RCL1, ZBTB7B, ANKS4B, ZBTB49, NEURL2, C2orf76, MRPL12, LRRC3C, TAF8, IL24, EEF1B2, C9orf78, ARHGEF16, SAV1, ECI1,
GAN, DUSP16, STRADA, COX14, DPH1, XPNPEP1, DAO, SRRM2, FKBP9, TESK2, MTERF2, AGAP1, TUBA1C, PRDM11, PPIL6, METTL8, RAB11A, OGFOD3, CHD2, CDK13, HIF1A, UCKL1, MUS81, ZNF624, RIC8B,
ABHD18, PI4K2A, UPF3A, ARNT, NSUN7, HYKK, HAPSTR1, DNAJB5, SOX9, SFXN2, CCDC18, WBP1L, IGFL4, CYP51A1, ZNF19, CTDNEP1, MICAL2, FAT4, ATP5IF1, ADAP2, LRRC14, PSME3IP1, SHOC1, SLC27A6, HSPE1-MOB4,
PLSCR1, TTLL11, COX18, KMT2A, CXCR6, SMG8, C19orf48P, VMP1, TMBIM1, HACD1, PLAU, CNN3, PAIP1, CLCN2, BCAS4, NOXA1, ORMDL2, NR1D2, MRPS28, ZNF14, OBI1, YY1, NUF2, HSP90AA1, SH3RF1,
ATAD3C, CC2D1A, NUCLEOLIN, GRPEL1, TTBK2, UBN1, RPL26L1, MMACHC, CRK, THAP12, GRHL2, ZSCAN26, NPHP3, NT5C, PAX6, DROSHA, TMEM105, CERS5, MRPS23, NUP88, CREBZF, WDCP, NUDT18, GTF2H4, MAP4K5,
LMO7, SKAP2, HOGA1, NUDT3, ARHGEF9, FUCA2, PCDH7, NUSAP1, KIFC2, LCTL, FNBP4, TDG, NTMT1, GRK5, COQ3, IL20, PJA2, DUSP23, PTCD3, SLC16A11, NYAP1, TOR4A, SLC39A11, KLHDC10, ARG2,
SPAG5, SLC25A27, SYS1, DIPK2A, TBC1D25, PPP5D1P, TGFBR2, TBCCD1, ZNF646, RPL36AL, PERP, PJVK, CYB5R1, PRIMPOL, SNRNP200, HNRNPF, PRMT5, SLC27A5, RUFY4, SREBF2, SH2D4B, ATP8B4, ATP6V0C, IFT88, CIRBP,
CHLSN, MTX3, GDPGP1, MITF, XRRA1, MRPS10, NPAS4, DNAI7, PIGP, IQGAP2, MED31, HCFC1, XRN2, SAYSD1, HLA-DOA, METTL5, VPS13D, PDK4, CEP350, SBF2, ZNF331, MRS2, NR1H2, CEP295NL, EP400,
TLE2, HSPB1, DISP3, STUB1, FGFR4, FZD1, S100PBP, LSM4, LYSMD4, VASP, SMC1A, DNAJC2, NUDT19, CHUK, MSLN, RELL2, TPMT, LUC7L, SKIL, RPL18, RBM17, CARS1, DIRAS1, TOR2A, PIF1,
NCOA5, FASTKD5, STX16-NPEPL1, CDC42EP2, DNAJB1, TOMM6, RBM10, SOD2, ATPSCKMT, HELQ, VPS4B, EMC2, RADX, GTPBP10, RAPGEF2, HAVCR1, MRPL33, BLOC1S5, NIPAL3, RHBG, FOXO4, ASPHD1, SDC1, ZNF572, CSRP2,
IPMK, MISP3, TBCB, TIMM10, METRN, FSCN1, HACE1, IDI1, LARGE1, ING4, CLCN5, CDKAL1, KIF20B, ARPC4, DIP2A, EPRS1, ZNF326, COG3, TWNK, ZFYVE27, GRIN1, TIMM50, MIS18A, SELENOW, PRPF3,
RNPS1, PIK3C2B, MAP2K2, CARMIL2, PNMA5, TMEM170B, IMMP1L, CDC42EP4, CNTNAP2, ZNF549, CREBBP, ZWILCH, IBA57, FHIT, GPR62, CDR2L, UTRN, NXPE3, ESPL1, PHF21A, POLR2M, ATAT1, PMPCA, FBXO38, RIC1,
CNTN3, BAALC, POR, GPC3, NOB1, APOC2, N4BP3, TATDN3, DDX47, KAT2B, RAET1L, NDUFS6, PSMA7, RUMY2, DRG2, TSPAN19, TRIO, BLTP3B, TMEM63A, CNTRL, PNPLA6, DNAJB11, RFFL, ZNF438, ZNF461,
ANK3, RALGAPA1, FAM174C, HPCAL1, POGK, TSSK3, ATF7-NPFF, CCDC33, H2AC7, AP1S1, RGL1, H2BC11, FCHO1, PTPN23, FAM241B, CIMIP6, POLR3G, KNOP1, MPZL1, RNF187, VSIR, DCTN2, ERICH1, ADGRA1, SHARPIN,
TSPYL1, GALT, NMI, TARBP2, MYDGF, RBM22, TMEM192, CENPS-CORT, MRPL44, YARS1, SH2D3A, CDV3, METTL9, C2orf81, ANKIB1, MRPL34, AACS, TRUB2, MAEA, IL6R, GUF1, IFNG, BRMS1, OXSR1, FBXO15,
USP35, HSPA9, UBFD1, DMXL1, SAP30, TTC4, TSPAN1, FAN1, CYP11A1, PPP1R37, SETD5, FUBP3, MGAT5B, WDR45, NUP62, KLK8, RNF7, CFAP54, ADAMTS5, AGPAT4, FBXO16, TTLL4, VRTN, UBXN2A, RGS22,
XAB2, MEIG1, LMCD1, MTCH1, PGD, PRNP, EBF1, MIB2, SORBS1, DLGAP4, SOX11, APOO, S100A13, WRNIP1, SLC25A51, ADSL, ATP5PF, IFI6, ESS2, SNX18, DCBLD1, PRRC2C, CNP, AP3B1, FANCB,
FBXW7, ZNRF3, U2AF1L4, CRELD1, FLVCR2, FANCG, ACD, ATF7IP2, DDX1, RAB29, SACK1G, UNC5CL, KCTD11, SLC67A1, TMA7, POU2F1, HACL1, RAPH1, MTMR14, MGAT4A, VIP, H2AZ1, C11orf24, SYMPK, TAOK3,
USP1, CCDC9, HMCN1, CYP39A1, IQCE, CAPZA2, GADD45GIP1, PRR29, TUBE1, TMEM217, SLC17A5, DPAGT1, GSTA4, PMAIP1, EP400P1, WHR1, PEX12, RPS6KC1, CEP290, DTL, ZNF214, BRF2, KDM7A, PLEKHG2, POLR2K,
MOAP1, UBR5, EID1, ZRANB3, VCF2, VPS35, RNF40, PPAN, RASA1, CNOT4, TMTC3, AQP3, NOP53, CHERP, UFD1, WDR74, AKT2, RNF166, DRC1, CLDN1, DUSP19, BCLAF1, SLC35F6, C1RL, ASB6,
PCSK7, GLRA3, SPATA24, CRY2, ARL16, GPCPD1, FAM3C, CNIH4, MFN1, FBXO30, FAS, DNAI4, KCTD9, CA3, KNTC1, MED18, SMOX, ASAP1, FAHD1, MUCL1, MROH1, XPC, AMN1, MKKS, NDUFB7,
SZRD1, CNGA1, PRP4K, AFG2A, POMK, DHX36, CASP7, YPEL5, EAPP, C1D, EEF1G, SLC35E1, PEG3, CGB1, TRABD2A, EMC9, HSD11B1L, CEP44, INIP, SEMA4B, C19orf73, USP40, SLC18B1, FAF1, GNMT,
CISH, FTH1, FOXJ1, TMPPE, NQO1, STRN3, PUM3, DUSP12, RPL14, SPAG16, PARD6A, ZYX, STK32C, MAN2B2, SCP2, BARD1, ZPBP, PARVB, CLDN16, EP300, CNTD1, ACBD4, ADPGK, BCL2L1, LETM2,
NDUFB5, MIDEAS, PGAM5, ZNF682, PADI2, NBEAL1, DCP1A, STAG2, CD2BP2, KDM8, RELCH, SYS1-DBNDD2, ISM1, SCNN1A, BRAP, IP6K2, RCC1, BET1, ZC3H11D, NAPG, NBEAL2, LRP12, UPRT, ILRUN, ARMC5,
SLFN11, CYP1B1, ANKH, PALLD, CTNNBIP1, INTS3, REL, ADAMTS6, RPE, CD72, PRKAG1, HINT3, KPNA7, KLK10, SPPL2A, EPHA7, HOXA6, PRORP, POLR1H, DBI, SP2, ZNF519, ZNF776, ARHGEF11, POU5F1,
ENTPD5, MRPS33, DRC12, LGALSL, CNOT10, KLRC2, ZFP36L2, ZNF706, PLEKHM1, LZTR1, DNASE1L1, TLE6, TBC1D22A, TEX22, CDC26, CLDN3, TPP1, BCL9, CCDC40, SLC25A12, PES1, TIGD4, FANCC, ZNF562, FMNL3,
TRUB1, KBTBD3, CDCA3, POGZ, SERINC5, SYCE2, PRRC2A, FLYWCH1, FANK1, TRMT112, LSM14B, IMPDH2, CCDC137, TNFAIP6, DDX41, PIH1D1, FHIP1A, MTF1, CAMK2D, OLFML2A, QKI, DAP, SMAGP, AKAP1, CWC25,
TRA2B, POLL, GPD1, PRMT2IP, CDCA4, HAUS2, NFATC2IP, GLIPR1L2, ANKRD34A, NDUFB1, BEND3, BORCS8, CTSH, RFC3, IBTK, ABCB8, SLC39A3, IPO8, TAF3, TMEM120B, EIF1, YME1L1, KIF18B, TAF10, LBHD1,
CNOT6, IL4I1, PPP1R9B, C5orf15, FOXS1, CCNA1, IFRD2, PAM, IFT70B, OSGIN2, IKZF4, PTCH2, SAP18, CHCHD10, PFN1, RBM15, RIIAD1, AMER1, DUSP1, APC2, TM4SF1, CENPS, BICD2, ZNF764, PALM,
CDKL4, TEX14, ANXA11, AKTIP, TSEN2, INSR, TRAF6, CDC27, HNRNPUL2, NHLRC1, CENPX, DISP2, THRA, ZNF146, XPNPEP3, ABCD2, UBTF, GAK, ENDOG, MCF2L2, COPS5, TTC27, TBC1D16, MTARC1, NUDT2,
MARCOL, PTS, BLCAP, LEMD3, ABL2, ATG2B, TMEM14B, PPA2, LCMT2, SLC25A36, BBX, CGN, POLR3B, KDM4A, C5orf34, DRAM2, SLITRK5, ZNF839, EMP3, PPP4R3A, PLPP6, PSPH, ACAP2, NDUFS7, CCNJ,
FKBPL, NCKAP5L, C1orf35, ASB5, CIAO3, NUDC, IFT81, CPE, SCOC, CDCA5, UQCRB, DFFB, FEM1B, AMD1, RICTOR, BLTP2, THOC5, CFL2, PDE7B, MAMDC4, COPS7B, TLE1, BCOR, QTRT1, IRX5,
SEMA4F, RTL8C, INO80E, TRIAP1, GLMN, IDH3A, CWC15, TAF5L, JAK2, LXN, TSNAX, MNX1, SEC61B, BORCS6, SNUPN, MIEF2, DGAT1, SAMD10, EEF1E1-BLOC1S5, SHANK2, ARV1, TREX1, FLVCR1, SFSWAP, RGS2,
ZIC1, CSTF1, KDM6B, PARP3, TAFAZZIN, KRCC1, FAM120B, TMEM141, ANAPC2, MAP4K3, JUN, COQ7, PIEZO1, SPRY2, TMED2, DUSP18, ATP7B, KRT17, NR2F6, KCTD14, RNF207, ASB7, MLYCD, PDE4A, LYSMD3,
CBLB, CFAP20DC, PIK3C3, BMP7, ATF6, PGAP2, ZNF226, TMEM170A, PLIN5, NUDT1, JMJD8, DLX4, PTPN3, ANKRD17, CTNND1, CNOT8, LIG1, EFHD2, CNPY3, CIC, CRYGS, TINF2, BMERB1, SMC4, TRBV14,
RPP38, GNL2, CTDP1, DYNLT3, EFCAB11, MAN2A1, CEBPD, TP53BP1, FER, CCDC163, SLC31A1, ENTPD7, G6PD, CWC27, ATP5F1B, SULF2, B4GALT4, ATP6V1A, ZMYND8, GARS1, UBE2D1, DENR, NUP42, TASP1, RAI14,
PIM2, PPM1A, STKLD1, NUMBL, SNRPB2, TMEM106B, PAK3, EPN1, ZC3H12C, USP48, IFT70A, SDF2L1, MRPL47, KDM4B, MORN2, LRGUK, NCBP1, DAB2, SSR2, ALX1, PSMC2, PLXNA2, ANKRD52, COX5B, EFNA5,
PINK1, NSFL1C, KRIT1, PEMT, ASCC2, TOE1, FARP2, NOL7, RPN2, SEC16A, MRPS34, LIMS1, CYB5B, ACKR4, ANXA1, UBE4B, TOP2B, CFAP299, STRA6, ZNF678, ZFHX2, NBL1, ARMC7, MAPK8, MFAP1,
RXRA, CCT7, ZFYVE1, HIGD1A, RAB3IP, ZBTB8B, ECE2, ENPP5, AIPL1, SEC24B, HNRNPLL, FER1L5, BLTP3A, TMA16, ZNF318, PMEPA1, HLA-DQB1, SRA1, RMC1, CEP104, ORAI1, POLD2, MARK2, CFAP69, MAPKAPK5,
PPARGC1A, UBE2E3, CYB561D1, RUSF1, GATC, LMBR1L, ANKRD42, DEPTOR, ZNF397, ABHD11, GTF3C6, MINDY1, ECH1, GLI4, HYDIN, SAXO2, SRXN1, PMS1, SESN3, GCC1, TSC22D4, RNF14, CHCHD2, GPATCH2L, SP4,
PRCP, AMACR, RAB8B, NAF1, ZBTB22, TEX2, NDUFA6, TMEM214, GPT2, PCF11, EXOC3L4, TFE3, GGA3, MAT2A, SMIM30, TPI1, PSMB2, RSRP1, CSF2RA, FBXO22, OXCT1, INO80, JAG1, DIO1, CDK11B,
MBL2, CNIH3, MAN1A2, ZNF558, SHC4, ISG20, RPL17, LRIF1, YJU2, CNKSR3, ST7, B4GALNT1, TMX4, RCHY1, LAMTOR1, LRP3, NCOR2, NOC4L, PIK3R1, PPWD1, NSD3, CD8A, THAP5, CHST13, VCP,
RBM48, GBP2, NLRC4, CDCA7L, FIS1, GTF2IRD1, CBX8, ZDHHC17, MYO18A, AATF, GEMIN4, KLHL23, BMAL1, HNRNPD, ZFP36L1, RASL10A, CFAP210, KHK, RIMOC1, SUSD6, NRDC, UPP2, SRP72, ART5, TLE3,
CASP9, TMEM9, COASY, ARFGAP2, RRM2, ANKRD39, NME1, NAA40, UBE2J2, GORASP1, KCTD21, NR2F1, DEPDC4, ALK, CEBPE, GPR137C, KREMEN2, SEC16B, ODAD4, HLA-DPA1, PRPF40A, CLEC19A, PLAGL2, AP2M1, C6orf89,
MAF1, TLE4, ESM1, SEMA6A, TENT2, HCN2, HEXIM2, ZSCAN31, SLC29A3, TECPR2, AP5S1, DCTN1, HES4, SRF, GLA, ZNF335, PROZ, PTEN, PTAR1, TGFBI, SPRING, CCNDBP1, DBP, C1R, TMEM86A,
TRIR, KIAA1143, CENPE, GOLIM4, SLFN12, ZNF576, HSF1, APOB, KIAA1217, SRP68, PLEKHH3, DDX52, PPP1R12A, RALGAPB, FAM228B, CPSF2, SIRT4, CHKA, TYW2, TRABD2B, PDE8A, TMEM127, FAR1, SOCS3, TMEM167B,
GTF2H1, UVSSA, VPS41, CLK1, ABHD17A, MCM5, ABHD16A, ADGRG1, ANGEL2, RAD23A, GLIPR1L1, HTR3A, PSMG2, COA1, NDUFA11, CR2, POFUT2, CTDSP1, ZNF35, MICB, NUDT16L1, ZDHHC12, SLC35B3, OSR2, AGBL2,
FKBP4, PITX3, POLH, FRRS1, SELENOV, ARSK, EPS15, BTN3A3, ABT1, GRHL1, MRM1, C9orf85, COA4, SS18L1, VEZT, RPS7, FAM234A, FBXO3, ZNF189, KRI1, MGRN1, R3HCC1, DYNC1H1, RBBP5, TXNL4B,
MYO5C, RSRC2, ORMDL3, NIPSNAP2, ABHD2, ZFP91-CNTF, EGLN3, EFCAB7, BCL6, FNIP1, CA5B, ESCO1, SOX18, RCCD1, SECTM1, DHX34, MAT2B, HMOX2, TCHP, GANC, CORO1C, PKN3, MBD1, VPS4A, DNTTIP2,
RHOT2, HCN3, BRAT1, TEC, PDE11A, NAIF1, IL7, SLC24A1, TTC5, TSLIG2, PRR12, KLHL40, BOLA1, DET1, COA5, FZD5, AMHR2, TRAV20, H2BC5, ODAD3, SDCBP2, PIH1D2, GAST, ATP6V0D1, HPS5,
KLF13, GATAD2B, RPAP2, MAGI3, VEGFA, NEMP1, FAM76A, SATB2, UBR2, SLC60A2, IK, FLCN, ATRAID, AGTPBP1, NEIL2, PDE4C, CALM1, CRELD2, CYFIP1, KLHDC4, ERRFI1, CCDC7, RUNDC3A, CTNNA3, ELP2,
TRIP13, PHKG2, MSANTD2, SLC2A12, FOXA3, PRDM2, BCL2L11, AHSA2P, HSPB2-C11orf52, ELK4, RUVBL1, TRPC1, VAMP8, TMEM132A, PHAF1, MAP3K10, FAM168A, OTUD7A, SYCP2, RAD21, ARHGAP26, DNAJC1, ARL4D, TAF1C, ANO10,
CRYGC, PYM1, PPAT, ZC2HC1A, MRPS25, GATAD1, PRDX5, RBP5, CRYBG3, TUBB2A, GNB1L, DBR1, ANKRD24, HJV, ZNF511, GEMIN5, CRLF3, SPATA2, EML6, FOXO1, SNX21, LSM1, CCNL1, CIBAR2, AFG2B,
HSD17B8, DNAJC16, PPME1, DPY19L4, FGD6, TCEAL9, SH3GLB2, ATP6V0A1, STPG1, ACBD6, SLC4A11, OSER1, ISL2, ZNF587B, WWTR1, GAA, EFHB, UQCRQ, GAPDH, UBASH3B, CXCL2, SLC20A2, NKX3-2, HTR5A, KIAA1549,
ANG, TSC22D2, TTC31, APH1A, NSMCE2, ABCD3, TMEM231, RWDD3, CTNNB1, GOLPH3, PLA2G12B, DENND2C, DDX31, ACIN1, ZNF555, MAP3K3, CNTNAP5, RNF114, SPDL1, MEIOC, USP4, MCTP2, CREB5, RC3H2, HOXA13,
ZKSCAN5, ZMYM6, DSCR8, KCNG3, ETV6, MAP4K2, PBX4, ZNF891, PARVA, DIXDC1, DMRT2, IGFLR1, AMDHD1, ACTR6, MYL11, BTBD19, CCNG2, ZNF774, ROMO1, PPEF1, APTX, LINS1, XPO7, AP3S1, LGR4,
GTF3C1, NUP54, GXYLT1, TTC39B, STOM, FZD7, CCDC82, FLYWCH2, NBR1, POLG2, METTL18, ASNSD1, CDCA2, MORN4, NPC1L1, RBM18, MLLT3, GYG1, XRCC4, CD2AP, ALKBH7, PHF20L1, LYPD5, SYNGR2, RTL5,
RAB5IF, JMY, C4orf33, C15orf61, LTO1, REPS2, CACTIN, ESF1, VIPAS39, TMCO6, WNT2B, RAB5A, SDK2, TMX3, TIPE2, VAC14, PDLIM7, ITPRID1, THTPA, LRRC41, CT62, MAFK, PTPRU, COPA, NR1D1,
FGGY, ZNF133, DMTN, AGBL5, RMDN1, PCNX3, COG2, ZNF789, MTTP, CEP15, STXBP5, PCCA, MBD5, VPS26B, TMEM87A, ZNF75D, NR4A1, NF1, POM121C, CSMD3, ARMC10, ZNF674, RABIF, LSM6, PPIP5K2,
NFS1, TRIM11, PHF1, SMIM15, VWA5B2, NEDD1, P4HA2, NT5C3A, PPP1R3E, HNRNPUL2-BSCL2, CDKN1C, STX5, REC8, SLC25A33, CNIH2, RAB4A, KMT5C, HAUS5, FAM194C, LETM1, FMO5, GATA6, SCN3A, CDHR4, TNPO3,
IL40, ANKRD13A, WDR70, PACC1, SLC7A2, ISY1, HUWE1, ANKRD18A, NDC1, MAPRE3, EIF2A, SH2D5, MRPS7, PRUNE1, UBE2R2, GAREM1, RLIG1, ITPR1, RELA, ZNF566, SCAF8, GNB5, HS1BP3, RMND5B, VMA12,
PPM1E, LRRC27, VGLL4, DIP2C-AS1, ZNF329, ALDH16A1, ZBTB1, CENPI, ITPA, ZMAT2, PNPLA2, AURKB, NARS2, NUS1, FAM222A, KGD4, MAP3K7, DUSP6, GLP2R, TFIP11, PHETA1, VWA5A, BAP18, GTF2I, GOLPH3L,
MAN1C1, LCLAT1, CBR4, ABCA10, EIF3M, PC, OOSP3, CKLF, IL12A, SEC22A, TNFAIP1, SDHAF2, KDM4C, IRF9, KCTD3, ZNHIT3, CDIP1, LTBR, DNAJB12, PKN2, KMT5A, TLCD3B, TXLNA, ATOH8, CENPBD1P,
MTHFS, GET4, NBPF1, CCDC68, FRYL, DAXX, CA14, KIF3B, RACGAP1, ZNF846, TTC3, NFE2L1, WFIKKN1, IFT43, FRS3, TSTD2, EPHB4, DNAH11, CALM3, VASN, MTFP1, KIRREL3, LRRFIP2, ALKBH6, HMGCS1,
AGT, MORN1, VPS37B, EIF2B3, MSI2, LIFR, XBP1, PDIA6, ACSS2, RNF220, RAB2B, NUFIP2, DYRK1A, YIF1A, CCDC6, GALM, MPV17L2, ZFYVE28, EEF1AKMT3, KCNB1, SPRED2, BTRC, ANKHD1, PEX6, GK,
DEPDC5, ANKRD11, SPRY4, VPS16, ZNF91, SLC38A12, TRAPPC1, CCS, ZCCHC4, PRPF4, ZNF544, SWAP70, TRMT6, DPH2, HAUS4, NAP1L4, ZNF772, DTYMK, BYSL, ZNF132, ARAP1, EEPD1, STARD10, TPM4, ZNF280B,
HDDC3, NRF1, TMEM165, FDPS, SOCS6, DCAF17, KLRG2, PML, ABHD12, GMPPB, FAM151B, FAM110C, TMEM177, ITGA3, ALKBH2, DNAJC3, AAR2, SIRAL2, SAP130, ACTL6B, KCTD5, ELP4, EIF4EBP2, TAX1BP3, ZNF692,
CEPT1, NUCB2, ING3, CCL15, IFFO1, UBE2O, GEMIN8, CMTR1, MORC3, SEZ6L, GADD45B, CRTC2, PRKAR1A, RNF144B, OCEL1, GEMIN6, ZNF470, CIB2, ULK4, TNKS2, RIN1, C1orf50, KLHL36, POMT2, CERS6,
ORC3, NR1H3, PURG, PWWP2A, POP4, PSMA6, IRF2BPL, NDUFA7, APBA3, PRKCH, ERI3, ARFIP1, DAZAP1, TOX3, PRKACB, HTATSF1, R3HDM1, RPS12, RAPGEF6, TMEM167A, RBPJ, RNPEP, ZNF587, KBTBD4, ZNF490,
PRMT9, PIGC, KIAA0513, IGFBP3, PPP2CB, DNAH9, OBSCN-AS1, TMEM42, MLNR, PDRG1, ANKRD49, MIA, ACP1, POLR2H, SSTR1, RXYLT1, NCAPD2, AIG1, TYW1B, GSK3A, BLTP1, IER5, SCFD2, POC5, U2AF2,
SERTAD1, NOP58, HIGD2A, ARL3, AHCY, COG4, SLC7A1, EIF2B1, HYPK, STIL, COX7A2L, SURF4, CPSF7, CALHM5, SPATA13, MANSC1, PCDH1, USP24, ATL2, PHACTR1, EFNB3, MYT1L, IER5L, DLL1, DNAAF2,
HOXA1, MRPL58, HSPA1A, PPP2R5D, HDAC7, RPL31, WDR5B, ZNF107, HM13, MEF2C, PBXIP1, AP5Z1, KIF16B, ZNF7, ABHD13, ARHGAP12, MAP3K7CL, WDR43, ZSCAN32, CLUH, GPATCH4, PPP2CA, ELAVL3, CYB5R4, TPD52L1,
IVD, KANK3, LUZP1, MDM2, ATP5PD, TRMT44, DENND5A, ZNF48, BARHL1, ATP6V1G2-DDX39B, YEATS4, RSF1, ABI1, SNX11, TEDC2, RPL35, LYZL4, FASN, DENND4A, ANKRD36B, MYO5B, TK2, UBXN6, SCARF1, TIGAR,
FBXO9, TACC2, TG, RSL1D1, ZNF782, TIMM17A, ACTR1A, DIABLO, KIF21A, SNX27, ANGPTL4, CHST7, FOXP4, DNAAF3, ALMS1, LRTOMT, ARSJ, PDGFRB, PDLIM5, UQCC6, TATDN2, MRPL28, YIPF4, POLM, TRIM35,
PIM3, RNF149, DHX57, SF3A3, ZFYVE9, SERPINE1, CAMKMT, PLA2G2A, HLA-F, DCAF4, DCLRE1C, DESI2, ARHGAP21, ZNF408, PRADC1, BANF1, EPB41L4B, ZNF641, ATMIN, ZNF217, MED25, FNIP2, TBL2, ANKRD1, FBXO46,
TAMM41, ADAM29, SRGAP1, H2BC26, SLC25A28, EEF1AKMT2, SDE2, TFR2, CD82, TALDO1, LEPROTL1, AP2S1, ATXN7, ZNF513, MB, CCNT2, ATP7A, ARID5B, TUBA1B, PEX16, IER3IP1, PDXK, SRSF7, MNT, FANCM,
PET100, NME9, DHPS, SLC25A6, PALMD, GTF3A, MLLT6, BCL2L2, KRABD2, TMTC2, GPC1, HPCAL4, TTYH3, MEX3C, KAT6A, PANK3, ADCY3, CCDC121, PLEKHH1, PLA2G6, INKA1, APOM, TMEM186, PPP4R3B, KLHDC3,
PHB1, PIAS4, PRICKLE4, BPTF, ETHE1, TUSC2, PRRC2B, VAMP3, YDJC, SF1, UBE2N, DCTPP1, TMEM183A, NFIA, CSE1L, WDR59, MPP2, PTMA, BLZF1, RTEL1-TNFRSF6B, LIX1L, NHERF1, TEAD3, NHLRC3, THBS3,
SAMD9, HSD17B4, RAB11B, NGEF, GMDS, RNF6, CALD1, TMEM230, ATF7, KPNA6, ZNF564, CASTOR3P, TTC9, ABCG1, QTRT2, SBNO1, CNIH1, CHST15, PIKFYVE, KLF11, HNRNPC, INPP4B, MEF2B, NOCT, ISOC2,
RTN4RL1, SUMF2, MECR, NDUFB3, PGP, AKAP13, SLC10A3, CFAP221, NDRG4, ENDOV, DAAM1, GALNT4, HSD17B14, RBBP9, MLX, CCNA2, LPCAT4, SLC12A6, AVPR2, TWIST2, PTPRA, PTPRS, PIWIL2, LCAT, CYP4F2,
MICOS10-NBL1, BRF1, DENND1B, ZNF76, ZFP64, SNX33, RGS4, HEPACAM2, TRNT1, CD80, MYO9B, BBS9, PPP3CB, ACO2, OS9, FBL, FAM220A, DEPP1, IKBKG, CREB3L2, CYP4V2, GOSR2, DDX3X, DIS3, CEP250,
EIF3J, GCSH, SLC25A1, PITPNA, MMADHC, ZBTB40, GPRC5B, TPT1, STX12, LRRK1, ZSWIM6, BCAP29, SLC12A4, NPHP1, PAK1IP1, KIAA0586, TP53BP2, LITAFD, TMEM205, DDX10, CRY1, C19orf44, PIGF, CISD1, CYB5D1,
ZSWIM3, COQ4, COX4I1, ALYREF, GPAM, FANCL, NDUFS4, TNRC6B, TNK2, NMT1, OLA1, USF3, IRF2, SLC8A3, THAP7, ADPRS, CYC1, RFC1, EXOC4, TMSB10, SNAP47, CAPS2, SEC31B, HSD11B2, PAN3,
SUOX, CLIP4, PGAP4, MMP15, TUSC1, ZNF138, POLR3F, USP10, POLE, TMEM256-PLSCR3, CLCN6, UQCRH, TUBGCP3, BUD23, CCDC97, PCNT, ITPRIP, PTGFR, DCAF7, GRAMD1B, APPL1, HMBS, THAP8, RPS15, LSM8,
ENKD1, PHLDA2, CCDC126, TSEN34, LRRC8B, IFI35, SBK2, ZNF92, RASSF4, CCT2, TSFM, DCXR, GPBP1L1, SEMA6B, CDKN2D, GTF2H3, PARP6, ZNF709, ACAD10, VNN1, CCDC61, GORASP2, FGF11, SEC61A2, LMAN2L,
ST3GAL3, CBX6, IGLV1-51, BPIFB2, NOL4L, ZNF23, CCDC77, ITGA10, GPRC5A, DDX24, RPS14, NPC2, LAMB2, RAB31, UCK2, TSPAN15, IQCH, DUSP3, S100A4, B9D1, RIPK1, ASAH2B, CDCA8, RBM8A, ZNF440,
RLIM, ALG13, ZNF341, STARD7, WRAP73, CAPN14, RGP1, PRPSAP1, SARS2, ALG8, CFAP99, BASP1, ZFAND4, AP3M1, SRGAP2, ALPK2, GPR37L1, RRAGC, TTLL12, CSDE1, SMU1, NSMAF, IFRD1, PAXBP1, DGAT2,
SNX24, CCND1, PPM1K, PER1, RGS9BP, VSIG8, ATG4B, PRSS53, ELF2, ABCC8, ACLY, MRPL4, ACAT1, SAMD4A, ZSCAN20, SPAG8, HSPE1, SUPT6H, IKBKB, ZER1, DOK7, HK2, LONP1, NUP107, CSF3R,
CEP164, ZBTB5, SFPQ, TMEM38A, SMIM29, GINS4, HAS2, MANBA, NONO, TMED10, HCCS, MAP9, ZNF446, FOXL1, AARS2, LRRC37A3, CDKN2AIP, RABGGTA, METAP2, MED23, DAB2IP, FAM110A, KRT80, DHRS3, GZF1,
CAPRIN1, GET1, FOSL1, NOXO1, ARL6IP6, DNAJB2, ARHGAP33, RHOBTB3, LSM5, ZFP1, ACTN1, MYADM, RAB40B, P4HB, MYORG, RNF26, ZNF280C, SHLD3, HOXC12, FUT1, TRDV1, FGF1, CSMD1, HMGN3, HSDL2,
CHTF8, ANAPC16, TMEM218, PXT1, TTI1, IFITM3, NCAPG, GLI1, GDF15, FGFR1, PPID, TMEM175, PIGT, SMIM14, C12orf43, PYGL, NDUFB4, TMEM65, GARIN5A, LYRM7, ABCB6, TBX4, ZDHHC16, CD37, RHOA,
ZNF284, CYP46A1, BCKDHB, DCTN4, KLHDC2, E2F3, SNX29, VAMP7, CDKL5, VPS26C, AARS1, OSTC, DPP9, PAPSS2, TRAF7, THBS2, ZFP3, AQP5, CYP20A1, RPS4Y1, ERP44, KRTCAP2, FKBP11, PSMA2, PPP1R13B,
EXOSC5, BECN1, CTDSP2, MIS12, GADD45A, LYRM2, POLR2B, C1orf53, PABIR3, WDR19, STK16, PSME3, LOC102723971, ATP6V0E2, BTN3A1, SLC25A26, RPL9, TTC1, METTL25, DEF8, SYT4, PKMYT1, LRATD2, SMG9, TMEM121B,
RPS6KA1, RASD1, TICRR, NRBF2, STYXL1, ASS1, ZXDB, NCBP2AS2, GTF3C2, ISCA1, EEF2K, MPPE1, CDK2AP2, NEK1, TNFRSF10A, FAM218A, LIMK2, KLHDC8B, DCTN3, DDX59, MATCAP2, USP14, VNN3P, SACM1L, ATG10,
MGST2, RPH3AL, INHA, NELFA, UCHL3, MRPL35, PAWR, EXOSC2, EFNA4, RAB11FIP4, BRI3BP, NREP, ADGRL1, LTN1, SETDB1, ZNF691, GOLGA7, PPP2R5A, SPRTN, PTPA, TBC1D31, MIMS1, RASAL1, DERL1, RBMX2,
DNAJB13, PTK7, IL5, RSPH14, PIK3R3, COX20, IDH3B, RIPOR1, CAMLG, SLCO4C1, TCN2, INCENP, SLC39A10, SLC66A1, ALG9, MYOF, DMXL2, APEX2, COP1, CYP4F8, TRAV41, INTS5, NOP56, PTPRH, IMPA2,
GLB1L3, CDR2, ZNF793, ATP5MJ, HSPB2, TYMS, LRRC36, FAM199X, ZBTB37, ZNF274, DEPDC7, MICU1, NFKBIL1, ZCCHC8, C19orf33, SNX3, LDHC, CORO7, TSPYL5, THAP9, RPL23, KIF2A, MRRF, CLCF1, FAM13A,
CERS1, RAMP1, ETV3, PPP1R3B, CTDSPL, GPR137, PLAC1, CDC23, PTRHD1, SNRPD3, CDK3, CHURC1-FNTB, DUS2, PRRT1, TSR2, CIZ1, CIDEB, SUPV3L1, IP6K1, CDK20, ZWINT, CER1, SELENOK, ZNF625, ZNF165,
TOMM5, VMA22, PPIL1, TMC7, DCP1B, CFAP43, RILPL2, RAB3A, MDN1, RUVBL2, LZIC, TMEM53, WBP2NL, STX6, MYH10, APIP, SDHAF4, ISCU, ARHGAP22, CCAR2, ECI2, PEAR1, CENPQ, CAND1, SGK3,
EIF3D, WDR54, DCDC2, THAP3, TBC1D10B, DYNC1LI2, MAP3K5, MTMR2, TMEM201, SUPT16H, DAB1, RIOK1, CARINH, CYB5D2, ZCCHC14, C1orf174, PRR11, TSNARE1, GRINA, E2F8, RIGI, E2F2, HTRA2, TRIM56, CEP83,
CDC25C, DENND3, COPE, SEZ6, CREM, TMEM62, PCNP, RPRD1B, ZKSCAN2, UBE2V2, MXD4, PICALM, RALA, UAP1, ABCA2, GNPAT, PPCDC, DDX56, AXDND1, TNIK, ZNF25, MUL1, UNC5A, IFT122, WHAMM,
LRIG3, RASGRP3, RAB5C, NELFCD, ATN1, TTLL6, ACTR2, IRX3, GPR137B, GNPDA2, GNA13, ANKAR, BAG1, PDZD8, NFATC2, MBD3, PIN1, BRME1, CROT, ECT2, FIP1L1, INTS9, TPRN, TFPT, RBSN,
SPHK1, CACNA2D4, ACSL5, NOL6, RBAK, DHDDS, PLEKHG5, RPS24, USP34, TMC1, DRD1, MET, CELSR2, AP1M1, EIF6, SNAP23, GSKIP, PCDH15, PPP2R1B, JPT2, SLC9A7, UNC13D, YWHAB, BLOC1S6, NUDCD3,
NDUFS5, HES1, CASP2, CNOT11, SLC1A4, SLC39A1, TBK1, GGA1, CTNNBL1, PSMB5, WASL, SPTBN4, TLR1, LONRF3, PLCG2, PCYOX1L, SNRPA, SMIM7, BLOC1S1, MBIP, UQCRC1, TUBB4B, NUCKS1, TRIP4, LIAT1
